# autosomal dominant intellectual developmental disorder 44

Organism: Drosophila melanogaster
Source: Alliance of Genome Resources disease annotations
Evidence codes: IEA electronic annotation

An autosomal dominant intellectual developmental disorder that has material basis in an autosomal dominant mutation of the TRIO gene on chromosome 5p15.2.

Associated genes (2):
- trio (trio): implicated via orthology, IEA based on TRIO (Hsa)
- CG46491 (uncharacterized protein): implicated via orthology, IEA based on TRIO (Hsa)

Identifier: DOID:0070074
Synonyms: autosomal dominant intellectual developmental disorder 44 with microcephaly; autosomal dominant mental retardation 44; autosomal dominant non-syndromic intellectual disability 44; Mercer-Ba syndrome; MICROGNATHIA-RECURRENT INFECTIONS-BEHAVIORAL ABNORMALITIES-MILD INTELLECTUAL DISABILITY SYNDROME; MRD44
Parent terms: is a autosomal dominant intellectual developmental disorder
